Organism: Danio rerio
Source: Gene Ontology annotations
Aspect: molecular function
Evidence codes: IEA electronic annotation

Genes annotated directly (3):
- tent4a (terminal nucleotidyltransferase 4A): enables, IEA
- mocs3 (molybdenum cofactor synthesis 3): enables, IEA
- tent4b (terminal nucleotidyltransferase 4B): enables, IEA

Further genes annotated to more specific terms (15):
ficd, flad1, gphna, gphnb, nmnat1, nmnat2, nmnat3, papola, papss2b, selenoo1, tent2, tent5aa, tent5c, tent5d, tut1

GO term: adenylyltransferase activity
Catalysis of the transfer of an adenylyl group to an acceptor.
Identifier: GO:0070566
Parent terms: is a nucleotidyltransferase activity
Child terms with annotated genes: nicotinamide-nucleotide adenylyltransferase activity (3); FMN adenylyltransferase activity (1); nicotinate-nucleotide adenylyltransferase activity (3); sulfate adenylyltransferase activity (1); molybdopterin adenylyltransferase activity (2); molybdopterin-synthase adenylyltransferase activity (1); AMPylase activity (2); poly(A) RNA polymerase activity (8)
